PMC7789679-13287 2020 2062 MOESM3 ESM.docx-0-Supplementary Table 1 MSC Secretome Following Healthy CM Stimulation MSC
Homo sapiens, Enrichr library Rummagene transcription factors

Study: PMC7789679
Set type: gene sets mined from supplementary tables of open-access papers
Resource: https://rummagene.com/

Genes (225):
C1S, COL11A1, ANXA2, ENO2, TUBA1C, CPA4, LMNA, PSME1, HSPA4, DCN, WDR1, YWHAZ, ULBP1, ANXA6, FKBP10, GOT1, FGA, LUM, GOT2, NME2P1, LDHB, SH3BGRL3, INA, LAMC1, ACTN4,
NME1, CHAD, PRSS23, TUBB, SEPTIN11, KCTD12, MAP4, HAPLN1, SELENBP1, GGH, SERPINE2, HNRNPA1L2, VCAN, YWHAE, B4GAT1, PLEC, GM2A, PXDN, MXRA8, CST3, AKR1A1, FLNC, TGFBI, CD109, HNRNPA2B1,
ANPEP, TAGLN, IGLL1, GNG12, TKT, OLFML3, COLEC12, PKM, HSPA5, APOA1, YWHAG, LGALS1, GDI2, ANXA1, CFH, LIF, EEF2, COL4A1, FBLN1, S100A9, CLSTN1, ACAN, MFGE8, EMILIN1, COL5A1,
NRP1, LAMP1, GALNT5, RPLP0, DAG1, PRDX6, MDH2, GDI1, GOLM1, MSN, BMP1, CALR, CALD1, POSTN, TPI1, EFEMP1, TPM4, NME1-NME2, APOD, ILF3, TXNDC5, CALM3, COTL1, ALDOA, GPI,
KRT76, RBMX, LOX, TNC, SEMA7A, BASP1, TUBB2B, PRDX4, GLOD4, DLD, AEBP1, TXNRD1, LAMB1, FLNB, SFN, S100A16, CDH2, LDHA, HSPA8, AHNAK, FH, S100A13, ARPC4, COL6A3, NID2,
ACTG1, ENO1, PSAP, CTSZ, COL2A1, YWHAB, NEGR1, GAS6, RCN1, MMP14, FN1, ADAMTS2, GBE1, COL1A2, COL6A1, EZR, CCDC80, MYH9, NUCB1, IDE, AKAP12, A2M, IGFBP6, IQGAP1, PDIA3,
RPLP0P6, MYL6, COL6A2, TUBA4A, CHI3L1, BPIFB1, CFL1, FLNA, HNRNPA1, HSPA1B, HSPE1, CTHRC1, HSPB1, HTRA1, DPYSL2, NME2, HNRNPA1L3, LAMA1, KRT1, CDH11, HSPD1, ABI3BP, RRBP1, LOXL2, PFN1,
HMCN1, MDH1, ACTBL2, GAPDH, PTX3, TPM3, COL5A2, ATP5F1B, HNRNPK, UGDH, VCP, VCL, ACTN1, PPIB, VIM, OGN, CILP, LRP1, CCN2, ULBP2, FGB, HSPG2, COMP, EDIL3, CTSB,
TIMP1, PRG4, IGLL5, PRDX3, S100A11, RDX, CLU, ULBP3, CILP2, PDIA6, S100A6, APCS, TIMP2, CSRP1, ANXA2P2, NID1, MUC5B, TUBB4B, FSTL1, SERPINE1, P4HB, MVP, CD44, SERPINH1, SDF4
